Disease: torsion dystonia 6
Species: Mus musculus
Database: Alliance of Genome Resources disease annotations
Description: A generalized dystonia that is characterized by early-onset generalised dystonia typically involing the craniocervical region with spasmodic dysphonia that has material basis in autosomal dominant inheritance of heterozygous mutation in the THAP domain containing 1 gene (THAP1) on chromosome 8p11.
Identifier: DOID:0090039
Synonyms: DYT6; THAP1-RELATED DISORDER; Torsion dystonia adult onset mixed type
Parent terms: is a autosomal dominant disease; is a Dystonia Musculorum Deformans
Evidence codes: IEA electronic annotation; TAS traceable author statement

Associated genes (1):
- Thap1 (THAP domain containing, apoptosis associated protein 1): implicated, TAS (Thap1<tm1.1Meeh>) PMID:26376866; TAS (Thap1<tm1.2Meeh>) PMID:26376866 | implicated via orthology, IEA based on THAP1 (Hsa)
